microRNA set: Fbln2
Species: Rattus norvegicus
Database: miEAA, miRTarBase mature

microRNAs (1):
rno-miR-1-3p
